# Irf8 (interferon regulatory factor 8) (part 1 of 5)

Organism: Mus musculus
Source: UniBind robust binding sites
Method: ChIP-seq peaks with a well-placed motif match, within 1000 bases of a transcription start site; from most of the collection's experiments

Genes with a site, most supported first (11829):
Usf1, Erap1, H2-T24, Dapp1, Gbp7, Gm45713, Flt3l, Mir6904, Irgm1, Cybc1, Zfp385a, Togaram2, Ifit1, Ifit1bl2, Gbp3, Gbp9, Gm42917, Phf14, Epn1, Gm21057, Irf2, Gm16675, Psmb10, Tbrg1, Ctse,
ENSMUSG00000097742, Gm47015, Atad2b, Cmpk2, Gm49654, Elmo1, H2ac13, H2bc13, ENSMUSG00000105014, Gpr18, Ptk2, Gm49066, Socs1, Gm9968, Gm49226, H2-T22, Gm6034, Clic5, Slc15a3, ENSMUSG00000118027, Mpeg1, Kynu, Zeb2, Rbm43, Nmi,
Dido1, Dennd4b, ENSMUSG00000106227, Cd53, Tlr4, Gm12862, Acox3, Irf5, Tapbpl, Gm44182, Alg9, Tlr9, Gripap1, Ptpn18, ENSMUSG00000100280, Casp8, Clasp1, F730311O21Rik, Tor1aip1, Tor1aip2, Vps26a, Faxdc2, Irgm2, Cnp, ENSMUSG00000113669,
Tmem229b, Lgals8, H3c10, Nuggc, ENSMUSG00000114980, Parp9, Dtx3l, Tapbp, Gm19412, Psmb8, H2-T10, ENSMUSG00000092277, Unc93b1, Ehd1, Gm14963, Zeb2os, Gm13565, Lmo2, Gid8, Gm23723, Gm43712, Gm24728, Nub1, Gm43855, Tmem116,
Gm43378, ENSMUSG00000106734, Gm43635, Zfp296, Isg20, Anapc15, Trim21, Lsp1, Ap1g1, Gm45805, Bcl9l, Bco2, Il18, ENSMUSG00000089093, Gm26287, Gm40614, Mir7671, Cd68, Ifi35, Cyth1, Gm16578, Gm35215, Phf11a, Phf11b, Gm20957,
Eppk1, Tagap, H2-Q7, Trim26, Cnpy3, Apba1, Cd274, ENSMUSG00000086546, Arhgap11a, Gm43671, Tlr2, Mir8099-1, Hmgb1-ps5, Gm43331, Mcub, Gm42660, Rchy1, Thap6, Gm42913, Oasl2, Oas1c, Oas1b, Trim56, Klri2, Gm44659,
Rinl, Napsa, ENSMUSG00000076036, Fes, Fam168a, Rbpms, Ddx60, Gm45418, Nat2, Gm45546, Gm30329, Srpra, Foxred1, Gm46246, Gm7804, Gm5533, Gm48061, Gm5950, Rfx4, Gns, Esyt1, Xaf1, Trim25, Mir1932, Jdp2,
Gm47863, Exoc2, ENSMUSG00000080454, Gm5086, Tspan14, Mrpl52, 1110038F14Rik, Rhebl1, Mx2, B230307C23Rik, ENSMUSG00000097874, 9530082P21Rik, H2-K2, H2-DMb2, Aif1, H2-D1, H2-Q4, ENSMUSG00000079505, Mog, Ifit1bl1, Gm53031, ENSMUSG00000098566, ENSMUSG00000085261, Zfp106, Mavs,
Gm5535, Zbp1, Ankub1, Mov10, Gm43351, Gbp2, Col15a1, Tnfsf15, Gm12900, Khdrbs1, Gm43610, Man2b2, Cox18, Btc, Gbp8, Gbp4, Sh2b3, Tmem140, Ppm1k, Eogt, ENSMUSG00000108712, Gm45096, Gm45206, Gm10160, Tnfsf13b,
Bst2, Gm10717, Casp1, Gm17944, Uba7, Ercc6l, ENSMUSG00000081004, Ctps2, Trip12, ENSMUSG00000077516, Cd84, Slamf6, Pea15a, Zup1, ENSMUSG00000111108, ENSMUSG00000112212, Tmcc3, Mat2b, Milr1, Gm25203, Rfesd, Lrrc70, Wdfy4, Arhgap22, Pip4p1,
ENSMUSG00000114446, Epsti1, ENSMUSG00000114998, Tmt1a, Lsg1, Parp14, H2-K1, Treml2, Gm17133, Mocos, Dcp2, Pfpl, 9130016M20Rik, Got1, Acsl5, Dclre1c, ENSMUSG00000087187, Sppl2a, Rbck1, Ctsz, Nceh1, Adar, Gm43436, Gm43121, Bank1,
Isg15, Gm18345, Nup54, Pop7, 9130604C24Rik, Pomp, Gm13852, Snx10, ENSMUSG00000108371, Parp11, Klrk1, Gm23099, Klk1b12-ps, ENSMUSG00000108757, Ctsc, Trim34a, ENSMUSG00000052749, Gm21984, Inpp5f, Nsmce4a, Tnni2, Rab11fip1, Il12rb1, ENSMUSG00000110685, Dpep2,
Gm10722, Nxpe1-ps, Gm48855, Azi2, Cfp, Gls, Fbxo36, Gm38130, Sh3bp4, Ppp1r12b, Gm48614, Gm36750, ENSMUSG00000098057, Stat2, Zc3h10, Igtp, Nlrp1b, Slfn8, Tsen54, Caskin2, Hif1a, Vrk1, Tasor2, Inhba, Naip2,
Naip5, Zfhx2, Ncf4, 4930578M01Rik, Ciita, Dgkg, Rtp4, Hcls1, Timmdc1, Gm45029, D16Ertd472e, H2-M3, Gm31019, Slc14a1, Gm5692, Gm29946, Slc2a6, Dhrs9, Fam110a, Scrt2, Ogfr, Myef2l, Ctss, Tomm5, Ifnb1,
Gm12609, Gm8439, Tnfrsf1b, ENSMUSG00000106269, Tlr6, Gm43343, Pf4, Selplg, Prkrip1, Trappc14, 6330418K02Rik, Gm15708, Casp2, ENSMUSG00000081872, Herc6, Gm44439, Arpc4, Clec4a1, Gm44000, ENSMUSG00000093153, 2310002F09Rik, P2ry6, Trim12c, Mlkl, Nrp1,
Mir1903, Gm10720, Mmp12, Icam1, ENSMUSG00000066771, Slc37a2, Gm48081, Gm4644, Ap1s3, Sp140, Dusp28, Arhgap30, Traf3ip3, Ulbp1, Arg1, ENSMUSG00000112758, ENSMUSG00000090200, Tbk1, Plek, Actr2, Pnpt1, Ankfy1, Slfn5, Gm11290, Serpinb9,
ENSMUSG00000114366, ENSMUSG00000113631, ENSMUSG00000099039, Mir6541, Tpt1, Gm4285, 9430069I07Rik, Vps13b, Parp10, Hlcs, Hmga1, Gm49774, Tap2, Gm20496, Pold4, Taf5, Gm37520, Ifih1, Arhgap1, Zfp408, Gm10800, Gm25857, B2m, Cd40, ENSMUSG00000104166,
Gabpb2, Gm16740, H4c14, Gm38227, Gbp5, Gm43776, Tbc1d14, Rhoh, Wdfy3, ENSMUSG00000106492, Oas3, Gm43069, ENSMUSG00000087248, Ptcd1, Cpsf4, Samd9l, Parp12, 4930599N23Rik, Tas2r138, Gm25283, Gimap6, Gm17034, ENSMUSG00000101655, Bms1, BC035044,
Etv6, Resf1, Tmem150b, Egln2, Trim30a, ENSMUSG00000081911, Gm23229, Ifitm6, Slc10a7, Nod2, Nlrc5, Gins3, Mir101c, Gm27201, ENSMUSG00000087047, Psma4, AY074887, Ppm1m, Rassf1, Gmppb, Arid5a, Ppil3, Nif3l1, Cflar, Tuba4a,
Ugt1a7c, Ralb, Rnasel, Cep350, ENSMUSG00000102833, Fcer1g, Slamf8, Kmo, Tlr5, Katna1, Rps12, Gm23130, Cradd, ENSMUSG00000094523, Glipr1, Arhgap9, R3hdm2, Gm12185, Tgtp2, Top3a, Trpv2, Rab11fip4os1, Cltc, Tmem100, Arhgap27,
Tlk2, Arsg, Slc16a6, Nampt, Atxn7l1, Cyp46a1, Gm47514, Psmg4, Fam50b, Ly86, Gadd45g, Tut7, ENSMUSG00000114354, Arsk, Skic3, A630019I02Rik, Ktn1, Rnf31, Psme2, Lcp1, Cldn10, Sack1f, Cyp2ab1, Map3k13, 1300002E11Rik,
Gm5962, B4galt4, Samsn1, Mx1, ENSMUSG00000085705, ENSMUSG00000089622, Adgre1, Gm49944, Cdkl4, ENSMUSG00000118373, Syvn1, AW112010, Atad1, Lcor, Slf2, Tlx1, Frmd4a, Dnajc10, Alkbh3, Tmem87a, Ganc, Morrbid, ENSMUSG00000082044, Snord17, Cst3,
Prex1, Mbnl1, Sema4a, ENSMUSG00000064796, Terc, ENSMUSG00000085027, ENSMUSG00000087049, Clta, Zcchc7, Efcab14, Tmem156, Tmem33, Gm40314, Ywhag, Zc3hav1, ENSMUSG00000107574, Gm23346, Slc6a6, ENSMUSG00000108574, Usp18, Clec4a2, Ferry3, Clec12a, Clec1a, H4c16,
Gm43969, C5ar2, Zfp111, Zbtb32, Nr1h2, Slc6a21, Rpl18, E2f8, Whamm, Rps3, Snord15a, Il18bp, Or52b4i, Trim30d, Smg1, 4930583K01Rik, Xpo6, Tmem219, Pycard, Gm45205, Marchf1, Nup93, Zfp560, ENSMUSG00000110910, Arid3b,
Atp2c1, Cmtm7, Oxsr1, Vcpip1, Gm39590, Aff3, Sumo1, Gin1, Ppip5k2, Rgs18, Cd48, ENSMUSG00000103083, Ifi204, Or10aa1, Gm37074, A130010J15Rik, Gm35154, Ascc3, Gstt3, Gm20441, Sumo3, Mterf2, Krr1, Rack1, Gm25296,
Hspa4, Rapgef6, Smcr8, Elac2, Unc119, Ccl12, Atp6v0a1, Bloodlinc, Gosr2, C130046K22Rik, Ftsj3, Psmc5, Bahcc1, Arhgdia, ENSMUSG00000102881, Eipr1, Erh, Slc39a9, Rin3, Macc1, Ggps1, H4c1, ENSMUSG00000100932, Hivep1, Gm34466,
Fgd3, Cast, Plk2, Tcstv4, Gng2, Gm49004, Tlr11, Or4e2, Psme1, Irf9, Parp4, Cpap, Lats2, Gm49361, Phf11d, Med4, ENSMUSG00000089733, Nadk2, ENSMUSG00000107344, Gm10384, Utp23, Gm37042, Adck5, Pcbp2, Cep20,
Fam120b, Zfp943, Zfp942, Zfp944, Zfp758, Fgd2, Gm36199, ENSMUSG00000117575, Cmtr1, H2-Q6, Gpr108, Haao, Crem, Fam53c, Taf7, Cd74, Chmp1b, Gm50169, ENSMUSG00000076229, ENSMUSG00000117754, Tcirg1, Fam111a, Jak2, Stn1, Wipf1,
Slc39a13, Dnajc24, ENSMUSG00000074981, Gatm, Dtwd1, Fam227b, Gabpb1, ENSMUSG00000098024, Pcna, ENSMUSG00000087377, Gm26227, Psmf1, Cdk5rap1, Zmynd8, ENSMUSG00000036381, Gm24150, Ctso, ENSMUSG00000084846, Tars2, Gm38006, Akirin2, Snx30, Gm12708, Yipf1, Ctrc,
Gm43852, Sh3tc1, Bst1, Rbm47, Gm26725, Uso1, Galnt9, Grk3, AI480526, Gtf2ird1, Gm42882, Skap2, Gm44077, Nod1, Hpgds, Gm44204, Clec4b1, Tuba3b, Gm44151, Pira12, Gm15931, Dhx34, Rps19, Prx, Cd33,
Zfp175, Cd37, Snrnp70, Gm32031, Chaserr, 2900076A07Rik, Picalm, 2310010J17Rik, Folr2, Dctn5, Palb2, Il27, Itgal, ENSMUSG00000097194, Cog8, Nip7, Txnl4b, Dhx38, Syce1l, Gm10719, Cox7a2, Bcl2a1d, Gm37560, Xrn1, ENSMUSG00000097777,
Dcaf1, Gm47097, Cybb, Fmr1, ENSMUSG00000098736, Acot9, Slc9a2, Gm20257, Idh1, Cyp27a1, 1700067G17Rik, ENSMUSG00000097113, ENSMUSG00000102822, Pla2g4a, Rabgap1l, Nme7, Blzf1, Fcgr2b, Igsf8, Ifi211, ENSMUSG00000019865, Vta1, Gm26257, Psap, Gm46234,
Washc4, Bltp3b, Tmbim4, Gm5431, Rufy1, Mfap3, Fam114a2, Nlrp3, Zfp287, Pik3r5, Cxcl16, Zmynd15, Scimp, Slfn2, Wfdc17, Spag9, Rpl27, Cdc42ep4, Cd300a, Cd300lf, Pik3cg, ENSMUSG00000113776, Tshr, Cep128, Dglucy,
Gm20702, Ighv8-6, Gm18340, ENSMUSG00000091087, Pfkp, H2bc8, H2ac8, ENSMUSG00000104771, ENSMUSG00000114732, Ippk, Gm15326, Nudt13, Anxa7, Ndst2, Prkcd, Samd4, ENSMUSG00000090881, Arl11, Dgkh, Rpl37, Angpt1, ENSMUSG00000097805, Sla, Apobec3, Parvg,
Gm15897, Gm18334, Top3b, Alg3, Eef1akmt4, Eef1ece2, Fam131a, Gm49662, Eaf2, Golgb1, Gm49599, Cox17, ENSMUSG00000095464, Gm37063, Synj1, Gm48978, Gm6553, Tap1, Psmb9, H2-Q5, Ppp1r11, Treml6, Mocs1, Tbc1d5, Gm22542,
ENSMUSG00000117582, Hrh4, Arsi, Tmx3, Prdx5, Slc3a2, Foxb2, Hif1an, Zdhhc6, Vti1a, Spaca9, Ptpa, Sh2d3c, Ube2l6, Dgkz, Bmf, Itpripl1, AU019990, Xrn2, Sgk2, Ube2v1, Fcrl1, Khdc4, Adam15, Rfx5,
Tmem167b, Tifa, Gm9408, 4930480G23Rik, Casp8ap2, Gm26049, Atosb, ENSMUSG00000087540, Mknk1, Dynlt4, Rps8, Gm26330, Snord55, Gm29942, Rps6ka1, Sri, Gm40304, Cxcl10, Ccdc18, Tmed5, ENSMUSG00000085713, Oasl1, Gm13822, Setd1b, Ncor2,
Ncf1, ENSMUSG00000106691, ENSMUSG00000097321, Gpr85, Mtpn, Tax1bp1, Herc3, Krcc1, Mir8112, Mtmr14, Kdm5a, Gm44148, Clec4a3, Grcc10, Rnu7, Clec7a, Gm43982, Gm17089, Amn1, Lsr, Fam187b, Cebpg, Gpatch1, Zfp710, ENSMUSG00000093107,
Mir1839, Gm39043, Gm33882, Gm44545, Or52b3, Trim12a, Gm15133, Arl6ip1, Lyrm1, Orai3, Fus, Spef1l, Pgghg, Tti2, Snord13, Tlr3, Tmem192, Lsm6, Elmod2, Cmtm3, Tmem208, Fbxl9, Cog4, Sf3b3, Wwox,
Klhdc4, ENSMUSG00000077421, Nup133, Gm45890, AB124611, Swsap1, Vwa5a, Gm48127, Gm47230, Slc17a5, Nck1, Rpl29, Cnot10, Pcyt1b, Nono, Nap1l2, Mid1, Sgk3, Mrpl30, Mitd1, Nemp2, Fzd7, Smarcal1, Slc16a14, Sp100,
Gm17017, Glrp1, 1810006J02Rik, Ccdc93, Actr3, C230024C17Rik, Klhl20, Gm37106, ENSMUSG00000097416, Adgb, Rab32, Cd164, Neurog3, Polm, Ppp4r3b, ENSMUSG00000086725, Med7, Carinh, Sh3bp5l, Zfp672, Asgr2, Pex12, Ccl3, Psmd3, ENSMUSG00000085955,
Taco1, ENSMUSG00000085255, Gprc5c, Mfsd11, Srsf2, Rnf213, Rab10os, Agmo, Gm29587, Gpatch2l, Wars1, Gm48248, Cdca4, ENSMUSG00000106325, Gm30239, Hfe, Edn1, Gm25394, Idnk, Gm48295, Zfp87, Gm26965, Zfp729a, ENSMUSG00000114923, D030007L05Rik,
Naip6, Gm48857, Il3ra, Rnase6, Tox4, Rab2b, Ints6, Wdfy2, Mir8098, Ccar2, Zfp706, Gm26766, Derl1, Ly6e, Rac2, Ankrd54, Nfam1, Pacsin2, Tuba1c, Racgap1, Larp4, Aaas, Gm36246, Litaf, Thap7,
Gm49785, ENSMUSG00000116922, 4932412D23Rik, 4930453N24Rik, Gm49604, Mrpl39, Rpl7l1, Gm20540, Hnrnpll, Eml4, Socs5, Gm50199, Gm23205, Eif1a, Tnfaip8, ENSMUSG00000086600, St8sia3os, Dym, Gm50419, Rela, Trmt112, Gm50139, Ms4a7, Ostf1, Nmrk1,
Kif20b, Fra10ac1, Hells, Nt5c2, Gsto2, Shoc2, Bbip1, Ccdc186, Nmt2, ENSMUSG00000080801, Tbc1d13, Ciz1, Gm25081, Rbms1, Cers6, Ift70a2, Gm13686, Accs, Tasp1, E2f1, 2310005A03Rik, Manbal, Gm14202, Pex2, Tbl1xr1,
Tnfsf10, Afg2a, Nudt6, P2ry12, Il12a, Gask1b, ENSMUSG00000102191, Psmb4, Rnf115, Polr3c, Sass6, Trmt13, Metap1, Ufl1, Map3k7, Spata6, Sf3a3, Ptp4a2, C1qb, C1qa, Cdc42, Arhgef10l, Pramel12, Gm15730, Rsbn1l,
Zfp513, Rnf10, Oas2, P2rx7, Denr, Gm42731, Ccdc126, Vmn1r21, Gm26628, Rab7, Brk1, Mbd4, Ift122, Clec4a4, Cops7a, Ltbr, Crebl2, Trim28, Selenow, Calm3, Dmpk, Zfp180, Zfp382, Lgi4, Odad1,
Spty2d1, Clns1a, Rsf1os2, Gdpd5, ENSMUSG00000053360, Tomt, Lrrc51, Gm44857, Ampd3, Coro1a, ENSMUSG00000064429, Mylpf, Tbc1d10b, Abraxas2, Cttn, Frg1, Atp6v1b2, Slc18a1, Gmip, Gm8077, Dhps, Cyld, Cnot1, 4930513N10Rik, Itgb1,
Mtmr2, Zfp26, Jaml, ENSMUSG00000097111, Lrrc49, Dbr1, Mir6236, Plcd1, Zfp445, Was, Arhgef6, Cysltr1, Diaph2, G530011O06Rik, Lypla1, Gm37988, Mgat4a, Gm31812, Nab1, Hspd1, Hspe1, Mettl21a, Acadl, Bard1, Gm16092,
Gm7592, Gm55258, Scly, Gm37772, Gm19461, Trmt1l, Ncf2, Smg7, Gm29291, Tor3a, Gm6345, Slamf9, Nvl, Cnih4, Tnfaip3, Hint3, Calhm6, ENSMUSG00000111171, Crybg1, ENSMUSG00000075162, Gm47644, Ranbp2, Hk1, Hk1os, Pdxk,
Rtcb, Fbxo7, ENSMUSG00000097692, Hsp90b1, ENSMUSG00000092686, Gm15666, Rab3ip, ENSMUSG00000112627, ENSMUSG00000112716, Lemd3, Il23a, Gm11944, Ccm2, Cnrip1, ENSMUSG00000086686, Zkscan6, Rpl26, Lgals9, Tefm, Ccl2, Zfp652, Nr1d1, Vps25, Laptm4a, ENSMUSG00000113587,
Nek9, Sptlc2, 1700064M15Rik, Gm48585, Gpr68, Gm37944, Aoah, Trim27, Mir1896, ENSMUSG00000056257, Sema4d, Syk, Mctp1, Mef2c, ENSMUSG00000089940, Pde12, ENSMUSG00000096052, Mir7672, Dcp1a, Gm49101, Gm49189, 4930556J02Rik, Gm37820, Trim35, 1700001G11Rik,
Itm2b, ENSMUSG00000088971, Gm34643, Dnajc3, Selenop, ENSMUSG00000077737, Cpq, Gm9920, Exosc4, Gpaa1, Sharpin, Csf2rb, Enthd1, Slc25a17, Lima1, Gm5475, Nckap1l, Zfp263, Marf1, Mir484, Comt, Parl, Acap2, Dlg1, Itgb5,
Csta2, ENSMUSG00000116605, Nsun3, ENSMUSG00000116582, Gm21926, Gm7177, Gm50433, Zfp945, Tmem217, ENSMUSG00000092219, H2-T23, Ebi3, Myl12b, Strn, Zfp438, Arap3, Ndfip1, Lars1, Tcerg1, Fem1c, Synpo, Arhgef37, F830208F22Rik, Coro1b, Drap1,
AI837181, Sipa1, Malat1, Cdca5, Zfpl1, Gm50151, Cd5, ENSMUSG00000101264, Ms4a6d, Or5b24, Pcgf5, Btaf1, Blnk, Pik3ap1, Cutc, Cox15, Mrpl43, Twnk, Gm50196, Nfkb2, Atrnl1, Gapvd1, Glt6d2, Tank, Gorasp2,
Gm26558, Cwc22, Itprid2, Madd, Cd82, Aqr, Eif3j1, ENSMUSG00000104603, Snrnp200, 1810024B03Rik, Il1a, Slc4a11, Oser1, ENSMUSG00000099632, Mocs3, Dpm1, ENSMUSG00000093752, Stx16, Il7, Gm38335, Gyg1, Lamtor2, Pmvk, Gm55835, Atp8b2,
Jtb, I830077J02Rik, Ube2d3, 4930539J05Rik, ENSMUSG00000106439, Rps20, Gm24016, Dpy19l4, Nkain3, Pnisr, Zdhhc21, Zfp69, ENSMUSG00000081647, Ifnlr1, ENSMUSG00000101493, Mad2l2, ENSMUSG00000084807, Aurkaip1, Ube2j2, Abcf2, ENSMUSG00000085099, Fam53a, ENSMUSG00000097271, Gm43457, Wdr1,
Ube2k, Stap1, Utp3, Gm43148, Prkab1, Wsb2, Arpc3, Gusb, Limk1, Bcl7b, Gnb2, ENSMUSG00000090873, Pdgfa, Gm42424, Ints1, Gm15739, Gm43228, Gm22267, ENSMUSG00000043340, Gm42547, Cnot4, Zfp746, ENSMUSG00000099068, Gm43966, Gm15573,
Gm25436, Igkv14-111, Gm32591, 1600020E01Rik, Arhgap25, Gm6681, Arl8b, Gm22591, Sec13, Gm44154, Gm15856, Gm16556, Zfp384, Lpar5, 4930417O13Rik, Clec2f, Gm44828, Klra2, Bcl2l14, BC049715, Napa, Bcl3, 4732471J01Rik, Gmfg, Map4k1,
Eif3k, Catsperg1, Zfp84, Nfkbid, ENSMUSG00000097509, Gm44573, Gm44818, Klk1b1, Klk1b11, Gm45135, Gm45041, Atp10a, Mef2a, Arrdc4, Tlnrd1, Chrdl2, Gm34821, Trim30c, Cln3, Apobr, Bola2, Slx1b, Zfp668, Chst15, Pwwp2b,
Ifitm3, Phrf1, Gm44776, Cyp4v3, Zfp869, Cilp2, Slc27a1, Gm45778, Adcy7, Cbfb, Gm45752, Nfat5, Gm11168, Cwf19l2, Gm47154, Zfp317, Kcnj1, ENSMUSG00000111167, Cbl, Cenatac, Zpr1, Arih1, Ints14, Spg21, Snx1,
Rab8b, Gm47047, Tcf12, Armc8, Gm38297, Clasp2, 1700020M21Rik, 1110059G10Rik, Kif15, Xiap, ENSMUSG00000109459, Tent5d, Gm37347, Als2, Fastkd2, Mdh1b, Gm28981, Ikzf2, Sp110, Gm16094, C030007H22Rik, Ube2f, Ndufa10, ENSMUSG00000099959, Rab29,
Ppp1r15b, Gm26616, Tpr, Odr4, Swt1, Fam20b, Cenpl, Dars2, Prrc2c, ENSMUSG00000103983, Igsf9, Tagln2, Lrp11, ENSMUSG00000110967, Tbc1d32, Lims1, Chst3, Icosl, Slc35e3, Rap1b, ENSMUSG00000112402, Ctdsp2, Mir6915, Patz1, Slc35e4,
Rnf215, Hus1, Lcp2, ENSMUSG00000082750, Timd2, G3bp1, Cnot8, Per1, Derl2, Mis12, Nlrp1a, Nlrp1c-ps, Phf12, Cct6b, Zfp830, Wfdc21, Odad4, Dhx58, ENSMUSG00000106014, Rpl38, H3f3b, ENSMUSG00000112829, Rps7, Scfd1, Atp6v1d,
Eif2s1, Cox16, Gm47943, Eif2b2, Tgfb3, Gm48008, Ifi27, Wdr25, Gtpbp4, Arid4b, Gm48776, Zscan12, H3c6, Ripor2, Nqo2, Prpf4b, Dek, Rnf44, Hnrnpk, Rmi1, Exoc3, Arrdc3, ENSMUSG00000089827, Atg10, Gm47075,
Arsb, Gm47210, Gfm2, Nsa2, ENSMUSG00000114307, Gm38397, Nim1k, Mrps16, Ncoa4, Timm23, Parg, Gm49029, Gm17173, ENSMUSG00000082475, Ttc5, Rcbtb1, Adra1a, Cysltr2, 1700108F19Rik, Tdrd3, Commd6, Gm49095, Brix1, Rad1, Gm8705,
ENSMUSG00000115230, Rnf139, Gm49356, 4930402D18Rik, Slc45a4, Hgh1, Micall1, Smdt1, Naga, Scaf11, Mcrs1, 1700120C14Rik, Tmbim6, Acvrl1, ENSMUSG00000093897, AA914427, ENSMUSG00000060811, AU015336, ENSMUSG00000116946, ENSMUSG00000116957, Naa50, Atp6v1a, Mir155, Ltn1, Morc3,
ENSMUSG00000116927, Tmem242, Agpat4, Psmb1, Zfp52, 9330136K24Rik, Abca3, Abca17, Spsb3, Nubp2, ENSMUSG00000117007, Kifc1, Daxx, Tnf, Or5v1, Slc35b2, Trem4, Nfya, Efhb, Adgre4, Vav1, Pja2, Tgif1, ENSMUSG00000097154, Myl12a,
Gm49909, E330032C10Rik, Rasgrp3, Mir6360, Zfp35, Reep5, Diaph1, Isoc1, Fbxo38, Spink10, Nars1, Gm50228, Mppe1, Tcf4, Snord58b, Fibp, Gm31166, Ubxn1, Ccdc86, Lpxn, Pum3, A930007I19Rik, Cstf2t, Ifit3b, Arl3,
Sfxn2, ENSMUSG00000092966, Itprip, ENSMUSG00000097636, Dusp5, Gm50394, Csf2ra, Mindy3, 4930447M23Rik, Pdss1, ENSMUSG00000069136, Psd4, Nelfb, Rexo4, Dync2i2, Naif1, St6galnac4, Arhgap15, Gpd2, ENSMUSG00000054181, Baz2b, ENSMUSG00000086603, Cobll1, ENSMUSG00000086881, Phospho2,
Cfap210, Plekha3, Clp1, F2, Ttc17, 2810002D19Rik, Inafm2, Bcl2l11, ENSMUSG00000103532, Ubox5, Fastkd5, Cst7, Commd7, Gm14215, Rbm39, Sulf2, Slc9a8, Zfp64, Pik3ca, Bltp1, Gm25572, Gm24382, 4931440P22Rik, Gm1647, Fbxw7,
Fcrl2, Fcrl5, Prcc, Arhgef2, Gm17146, Ube2q1, S100a8, Gm42819, 4930564D02Rik, Gm43329, ENSMUSG00000104835, Lrif1, Cyb561d1, Vcam1, Gm4610, Nfkb1, Kyat3, Wls, Ccne2, Tmem67, Slc35a1, Mob3b, C9orf72, ENSMUSG00000084828, Stra6l,
Tdrd7, Ccdc171, Hacd4, Ifna14, Usp1, Ebna1bp2, Cfap57, Cap1, S100pbp, Epb41, Slc9a1, Mir5122, Maco1, Pla2g5, Casp9, Tnfrsf14, Faap20, Abcb1a, Cenpa, Gm9924, Slc4a1ap, Supt7l, Gm43660, AI839979, Rnf4,
Tbc1d1, Klf3, Tlr1, Art3, Ddx51, Noc4l, Lat2, Wipi2, ENSMUSG00000097287, Eif2ak1, Rfc3, Tnpo3, Ubn2, Kbtbd2, ENSMUSG00000108080, Tet3, Shq1, ENSMUSG00000107761, Klra5, Gm17088, ENSMUSG00000107802, Fgfr1op2, Ints13, ENSMUSG00000085039, Lair1,
Bbc3, Nccrp1, Hnrnpl, Hcst, Gm32633, Gm23042, Iqgap1, Eed, E230029C05Rik, Capn5, Gm44507, Kcne3, Fhip1b, Rnf141, Gm15994, A730082K24Rik, Tufm, Ppp4c, Zfp646, Dhcr7, ENSMUSG00000110127, ENSMUSG00000110178, Tnks, ENSMUSG00000054247, Gm16192,
Lrp2bp, Ankrd37, Upf1, Cyp4f18, Ap1m1, Tmem184c, Pkn1, Gm27168, Ccl22, Ca7, E2f4, Edc4, ENSMUSG00000054069, Glg1, Mon1b, Banp, Chordc1, Fbxl12, Ubl5, Shfl, Ppan, Ubash3b, Gm47957, Rab39a, Pml,
Dpp8, Gm15563, Cdc50a, 4930429F24Rik, Ibtk, C78334, Acy1, Shisa5, Trex1, Rpl14, Fyco1, Gpr34, ENSMUSG00000065935, Gm14742, Msn, Dlg3, Cxcr3, Abcb7, Chmp1b2, Rpl36a, Vcf2, Kdm5c, Il18rap, Gm26352, Bzw1,
Capstert, Map2, Gm37447, Vps4b, Serpinb12, Steap3, Ubxn4, Csrp1, Ptprc, Gm28556, Ptgs2os2, Ivns1abp, ENSMUSG00000100954, A830008E24Rik, Xpr1, ENSMUSG00000089353, Suco, Pigc, Gm38304, ENSMUSG00000089838, Tomm40l, Gm37450, Slamf7, Pigm, Ifi207,
Ifi205, Gm32250, ENSMUSG00000099208, Adat2, Pex3, Gm32172, Ifngr1, Ahi1, ENSMUSG00000097705, Tbpl1, LOC139637970, Med23, Ncoa7, Gcc2, 1110002J07Rik, Gm26576, Gm31763, Itgb2, Fam174c, Ndufs7, Ncln, Gna15, Arl1, Gm4925, Gas2l3,
Gm33377, Gm47719, Gm47718, Gm18409, Gm15663, Sros1, Ppm1h, Stat6, Rps26, Tespa1, Rnf185, 8430429K09Rik, Dbnl, Aftph, ENSMUSG00000085167, Gm12066, Ublcp1, Ifi47, Flt4, Sar1b, Trim11, 2310058D17Rik, Tmem11, Cyb5d1, Naa38,
Gps2, Eif5a, Med31, 4930563E22Rik, ENSMUSG00000109715, Inpp5k, ENSMUSG00000024205, Nufip2, Eral1, Ift20, Tnfaip1, Crlf3, C030013C21Rik, Slfn9, Vmp1, Ptrh2, Cox11, Stxbp4, Mbtd1, Spop, Socs7, B230217C12Rik, Pgap3, Nbr1, Dhx8,
Tmem101, Hexim1, Fmnl1, Ddx5, Cep95, Gm11706, Cd300c, Fdxr, Mrpl58, Armc7, Grb2, Ubald2, Actg1, Mir6935, Ttc32, Nol10, ENSMUSG00000114024, Cpsf3, ENSMUSG00000062352, Gm47713, Rsad2, ENSMUSG00000112865, Dock4, Dnajb9, Mir5627,
5830428M24Rik, Tmx1, Syne2, Fut8, ENSMUSG00000112150, Sipa1l1, Gm48242, Gm47748, Dlst, Gm47196, Efcab11, Tdp1, Nrde2, Ddx24, Psma2, Mrpl32, BC005537, Wrnip1, Gm15809, Gm34084, Fam8a1, Dok3, Gm47918, ENSMUSG00000096212, ENSMUSG00000113626,
Gm47417, Pde4d, ENSMUSG00000114536, Gm41071, Fhit, Psmd6, ENSMUSG00000114352, Polr3a, Dennd6a, Ptger2, Gmfb, Fbxo34, Gm49342, Pnp, ENSMUSG00000106481, Slc7a7, Elp3, Mir6539, Rhobtb2, Sorbs3, Gm17233, Gm49001, Elf1, Gm41231, Tmtc4,
Dap, ENSMUSG00000115715, Eif3e, Ebag9, Atad2, Ndufb9, Tatdn1, Gm17035, Ndrg1, ENSMUSG00000091412, Trappc9, C030006K11Rik, Commd5, Txn2, Csf2rb2, Triobp, Gm23220, Snu13, Gm49437, ENSMUSG00000116506, Soat2, Itgb7, Pde1b, Naa60, Zc3h7a,
Slc25a1, Polr2h, Gm18770, Pcyt1a, ENSMUSG00000086324, Gm49735, Rcan1, Runx1, Scaf8, ENSMUSG00000116691, Lnpep, Zfp229, Atp6v0e, Kifc5b, Snrpc, Rpl10a, Gm49889, Myo1f, Rab11b, ENSMUSG00000090952, Rnf5, ENSMUSG00000092457, Abcc10, Fem1a, Clpp,
Tnfsf9, Txndc2, Rab12, Nlrc4, Slc8a1, Ttc7, 4833418N02Rik, Gm29199, ENSMUSG00000117573, Mir6361, Mbd2, Gm23301, Ark2n, ENSMUSG00000056682, Atp9b, Mrpl21, Ighmbp2, Pitpnm1, Sf1, ENSMUSG00000079467, Ccdc88b, Mark2, Gm50346, Plpp6, Spata6l,
Sgms1, Ifit3, Cpeb3, Noc3l, Scd4, Gm19557, Eno4, Sfxn4, Optn, Atp5f1c, Kin, Gm37851, Il15ra, Trdmt1, Msrb2, Apbb1ip, Snora17, Snhg7os, Gm25541, Gm13421, Ralgds, Gfi1b, Abl1, Gm13427, LOC139307843,
Mapkap1, Hc, Gpr155, ENSMUSG00000087176, ENSMUSG00000086813, Fkbp7, Gm22606, Itgav, Or4c123, Kbtbd4, Ndufs3, Harbi1, Atg13, Mettl15, Bub1b, Knl1, Zc3h8, Zc3h6, Gm10762, Idh3b, Gm14119, Fkbp1a, ENSMUSG00000087433, H13, Mmp24os1,
Eif6, Gm16098, ENSMUSG00000074629, Gm14221, Svs6, Elmo2, Znfx1, Gm14321, Nfatc2, Gm16685, Gm5150, Abhd18, 4930577N17Rik, ENSMUSG00000104161, Ufm1, Ssr3, ENSMUSG00000048916, Tiparp, Mrpl24, Cct3, Tsacc, ENSMUSG00000104333, Scamp3, Flad1, Rab13,
Rps27, Chtop, Them4, Snx27, Lysmd1, Fcgr1, Gdap2, Wdr3, Slc22a15, Lrig2, ENSMUSG00000105659, ENSMUSG00000074344, Gm43070, Gm19243, Bcar3, Ppa2, Gm43254, Gm37228, Cisd2, Gtf2b, Gm43614, Rpf1, Acadm, Tmem68, Tgs1,
Lyrm2, ENSMUSG00000082649, Rigi, Bag1, Chmp5, Fam219a, Dnai1, Cd72, Zbtb5, Gm12596, Dennd4c, Gm28096, Acot11, Cmpk1, Gm24045, Tesk2, Atp6v0b, Med8, Szt2, Nfyc, Yars1, Gm12967, ENSMUSG00000099322, Fgr, Wasf2,
Paqr7, Gm13006, Tmco4, 4930455G09Rik, Hgf, Napepld, Galnt11, 1700096K18Rik, Khk, Prr14l, Nsd2, Sh3bp2, Gm45495, Uba6, Cdkl2, G3bp2, Mrps18c, Helq, Gm43511, Cds1, Gm43302, Gbp6, ENSMUSG00000105826, Gm26692, ENSMUSG00000105421,
Pigg, Gm43081, Crlf2, Pgam5, Ep400, Myo1h, Oas1a, Atp2a2, Ddx55, Gm10382, Ubc, Clip2, Gm42884, Ssc4d, Fbxo24, Pdap1, Bud31, Zkscan5, Pan3, Gm43196, Akr1b1, Kdm7a, Gm49041, Braf, Hoxa1,
Hotairm1, ENSMUSG00000098537, ENSMUSG00000108060, Gm42889, Chmp3, ENSMUSG00000107406, Sh2d6, ENSMUSG00000108264, Dguok, Tex261, Gm44292, Nfu1, Gm44198, Rab43, Gm1965, Xpc, Lsm3, Gm45217, Ccdc174, Gm44712, Brpf1, Hnrnpf, Ninj2, Gm44260, Gm5112,
Clec4e, ENSMUSG00000030337, Clec2d, Ddx47, Ptpro, Cmas, Gm5340, Lilra6, Gm44881, Ube2s, Isoc2b, Clcn4, Mir5620, Rps5, Mill2, ENSMUSG00000097266, Clasrp, Gm16174, Pafah1b3, Plekha4, Ldha, Zdhhc13, Gm44851, Mrpl48, ENSMUSG00000109171,
Pgap2, Rhog, Rrm1, Gm22504, Dennd5a, Gm44777, Pdzd9, ENSMUSG00000108935, Katnip, Gtf3c1, Atxn2l, Kif22, Spn, Fbrs, Ctf2, Dock1, Clrn3, Mcemp1, ENSMUSG00000109291, Plekha2, ENSMUSG00000110148, ENSMUSG00000087981, Eri1, Gm45542, Casp3
